Organism: Homo sapiens
Source: Harmonizome dataset Pathway Commons Protein-Protein Interactions
Set type: interacting protein
Association: protein-protein associations from low-throughput or high-throughput protein-protein interaction data
Measurement: association by data aggregation

Genes (44):
- IGKC (immunoglobulin kappa constant)
- SACK1C (scaffolding CK1 anchoring protein C)
- KRT1 (keratin 1)
- CNMD (chondromodulin)
- CP (ceruloplasmin)
- C1QA (complement C1q A chain)
- MOCOS (molybdenum cofactor sulfurase)
- FN1 (fibronectin 1)
- FAM169A (family with sequence similarity 169 member A)
- QDPR (quinoid dihydropteridine reductase)
- FYN (FYN proto-oncogene, Src family tyrosine kinase)
- SERTAD3 (SERTA domain containing 3)
- SMPDL3A (sphingomyelin phosphodiesterase acid like 3A)
- ZBTB5 (zinc finger and BTB domain containing 5)
- FGA (fibrinogen alpha chain)
- ABCA6 (ATP binding cassette subfamily A member 6)
- KRT9 (keratin 9)
- RRP1B (ribosomal RNA processing 1B)
- APOC3 (apolipoprotein C3)
- UBC (ubiquitin C)
- KRT16 (keratin 16)
- C1QC (complement C1q C chain)
- CLU (clusterin)
- SPEF2 (sperm flagellar and cilia associated 2)
- TXNDC2 (thioredoxin domain containing 2)
- TNS3 (tensin 3)
- MAPK1 (mitogen-activated protein kinase 1)
- ERVK-10 (endogenous retrovirus group K member 10)
- CCNQ (cyclin Q)
- SAFB2 (scaffold attachment factor B2)
- ROBO3 (roundabout guidance receptor 3)
- HBA2 (hemoglobin subunit alpha 2)
- PDE4B (phosphodiesterase 4B)
- CUL5 (cullin 5)
- APOA1 (apolipoprotein A1)
- SNX4 (sorting nexin 4)
- TTR (transthyretin)
- NLRP1 (NLR family pyrin domain containing 1)
- TERF1 (telomeric repeat binding factor 1)
- MACF1 (microtubule actin crosslinking factor 1)
- MAPK3 (mitogen-activated protein kinase 3)
- APOC1 (apolipoprotein C1)
- SETX (senataxin)
- DNTT (DNA nucleotidylexotransferase)

Gene set: PTPN5
protein tyrosine phosphatase, non-receptor type 5 (striatum-enriched).  (NCBI Entrez Gene Database, 84867)
Link: http://www.ncbi.nlm.nih.gov/gene/84867
